Organism: Rattus norvegicus
Source: MSigDB C2, Enrichment Map gene sets
Note: members projected from human orthologs

Genes (6):
Acat1 Ccl12 Csf1 Il6 Ldlr Lpl

Pathway: BIOCARTA_LDL_PATHWAY
